Organism: Homo sapiens
Source: Human Protein Atlas

Genes (231):
AC004556.3, ACHE, ADRA2A, AGTR1, ALK, AMIGO2, ANKRD35, ANKRD55, AR, ATF5, B4GALT7, BACH1, BEND4, BEND7, BPGM, C16orf95, C1QL4, C2orf66, CA5B, CALCB, CARTPT, CCDC32, CCDC50, CCKAR, CD6,
CDC25A, CDYL2, CEACAM21, CFHR1, CHODL, CHRFAM7A, CHRNA7, CIB2, CLCN5, COX6A2, CRYBA2, CST1, CYB5R1, CYGB, CYP1A1, DAPL1, DBH, DBNL, DCBLD2, DDC, DHRS13, DHRS2, DNAJC12, DUSP13B, E2F6,
EBF2, EBF3, EGFL6, EIF1B, ELFN1, EN1, ENPP1, ERV3-1, EVX2, FAM219B, FBN3, FEV, FGF10, FITM2, FKBP9, FLG, FLYWCH2, FOXA1, FOXA2, GATA3, GCH1, GCHFR, GNLY, GOLPH3L, GPC6,
GPR143, GRB10, GREB1L, GRP, GSC2, GYG1, HAS2, HCRTR1, HDAC6, HMBOX1, HPS4, IGHJ4, IGSF23, IL11, IL21R, INS, INSC, IRX4, IRX6, ISOC1, ISOC2, KCNU1, KCTD20, KIF26B, KLHL1,
KLHL14, KNCN, LBH, LGALS13, LGALS16, LHX5, LMO1, LMOD3, LMX1B, LPO, LRRC75B, LSG1, LUZP2, MAFG, MAOA, MAST2, ME1, MGAT2, MPZL1, MROH9, MSI2, MSRB2, MTHFD2, MYO7B, NCAPG,
NDNF, NEIL2, NKX6-1, NMBR, NPNT, NT5DC2, NTN1, NTSR1, NXPE2, ONECUT1, ONECUT3, OXTR, PAPPA, PAPPA2, PAX5, PBX3, PCDH18, PELO, PHF23, PHLDA1, PHLDA2, PHOX2A, PITX3, PLSCR5, PMFBP1,
PNOC, PNPO, PON3, PRLHR, PRMT2, PRY2, PTS, PYGO1, QPRT, RET, REXO2, RHBDD3, RIMBP3, RND2, RPL14, RTL9, RUMY4, RXFP3, SCUBE1, SDC1, SDHAF2, SDSL, SHOX, SLC10A4, SLC17A8,
SLC18A1, SLC18A2, SLC25A1, SLC25A28, SLC35G2, SLC52A2, SLC5A7, SLC6A2, SLC6A3, SLC6A4, SMIM29, SPX, ST20-MTHFS, STARD3NL, STK32A, STK32B, SV2C, SYNRG, TAC1, TACR1, TACR3, TBCEL-TECTA, TEX2, TFAP2B, TFF3,
TH, THAP8, THBS4, TIMM10B, TMEM100, TMEM201, TMEM255A, TMEM87B, TNPO3, TPH2, TRIM16, TRIM58, TRPC7, TRPV2, TUBB2B, UBE2F, UHMK1, VAT1, VAV2, VIP, VMA21, VRK3, VSX2, WARS1, WDR77,
YKT6, ZAR1, ZDHHC4, ZKSCAN2, ZNF208, ZNF676

Gene class: Brain expression cluster 41: Monoamines - Neurotransmitter signalling
